# sarcoplasmic reticulum (GO:0016529)

Organism: Caenorhabditis elegans
Source: WormEnrichr library GO Cellular Component GeneRIF Predicted zscore
Set type: genes predicted for the term from their co-expression with genes already linked to it

Genes (200):
aat-5 abts-3 AC3.5 ace-2 acy-3 alh-3 alp-1 ampd-1 anmt-3 atn-1 avr-15 best-14 C05C8.7 C14A4.12 C27H5.2 C29F5.1 C30F12.5 C34F6.10 C51E3.9 cah-3 camt-1 catp-7 ccch-1 cccp-1 ceh-18
cka-2 clik-2 cor-1 cpna-1 cpna-2 cpz-2 D2092.4 deb-1 dig-1 dlk-1 dmsr-1 dpf-1 dsc-4 egl-15 egl-19 egl-8 exc-5 F07A11.4 F07H5.4 F09B12.3 F13D2.1 F21C10.7 F21D12.3 F22E12.1 F32B5.6
F32B5.7 F35B12.10 F40A3.6 F40F8.4 F44B9.2 F46G10.2 F49E2.2 faxc-2 fbl-1 fbxl-4 fig-1 fut-8 gcy-28 gon-1 got-1.2 gpa-17 gpcp-1 gpd-3 gsnl-1 gtl-1 haf-9 hif-1 him-4 hir-1 hum-5
idhg-2 ifb-1 ifb-2 ilcr-1 inx-12 inx-16 ipgm-1 itr-1 itx-1 jph-1 K02A6.3 K03A11.5 K05F1.6 K09A9.6 K11D9.3 kcc-2 ketn-1 kin-1 kin-2 kin-29 klp-4 lec-3 lev-10 lfe-2 lim-9
lin-18 lin-2 lpr-2 mans-2 math-26 mct-4 mdl-1 mef-2 mlc-1 mlc-2 mpz-1 mrp-1 mrpl-22 mup-2 mup-4 myo-1 myo-2 myo-3 ncr-1 ncs-2 ncx-1 ncx-2 nep-11 nep-2 nep-21
nep-26 nhl-1 nhr-45 nhr-88 nkb-3 nmy-3 nrfl-1 pat-2 pcp-1 pcp-3 pde-4 pef-1 pes-7 pitp-1 plc-1 pqn-35 prdh-1 prk-1 ptp-1 pxn-1 R07E3.1 rig-6 rpy-1 rskn-2 saeg-1
set-18 sfxn-5 shl-1 sir-2.2 slo-2 snf-3 soc-2 spv-1 srap-1 srlf-32 T04F3.1 T12A7.2 T12D8.9 T13H5.1 T23F2.2 tax-6 tmem-24 tni-4 tom-1 tpa-1 trak-1 twk-8 uig-1 unc-103 unc-105
unc-13 unc-14 unc-22 unc-36 unc-43 unc-49 unc-68 unc-82 unc-9 unc-98 vha-11 vha-20 vha-5 W05F2.4 wdr-62 xdh-1 Y106G6H.1 Y15E3A.4 Y32F6A.4 Y34B4A.4 Y9C2UA.1 ZC190.4 ZK1321.4 ZK809.8 zyx-1
